3-methyl-2-oxobutanoate hydroxymethyltransferase activity
Candida tropicalis MYA-3404, Gene Ontology annotations

Catalysis of the reaction: 5,10-methylenetetrahydrofolate + 3-methyl-2-oxobutanoate = tetrahydrofolate + 2-dehydropantoate.

Identifier: GO:0003864
Parent terms: is a hydroxymethyl-, formyl- and related transferase activity
Aspect: molecular function
Evidence codes: IEA electronic annotation

Genes annotated directly (1):
- CTRG_04309 (3-methyl-2-oxobutanoate hydroxymethyltransferase): enables, IEA
